bombesin receptor signaling pathway
Bos taurus, Gene Ontology annotations

A G protein-coupled receptor signaling pathway initiated by a bombesin binding to its receptor, and ending with the regulation of a downstream cellular process, e.g. transcription.

Identifier: GO:0031989
Synonyms: bombesin receptor signalling pathway
Parent terms: is a G protein-coupled receptor signaling pathway
Aspect: biological process
Evidence codes: IEA electronic annotation

Genes annotated directly (2):
- NMBR (neuromedin B receptor): involved in, IEA
- BRS3 (bombesin receptor subtype 3): involved in, IEA
